dol-P-Man:Man(2)GlcN-acyl-PI alpha-1,2-mannosyltransferase activity
Macaca mulatta, Gene Ontology annotations

Catalysis of the transfer of an alpha-D-mannosyl residue from dolichol-P-mannose to Man(2)-GlcN-acyl-PI, forming an alpha-(1->2)-D-mannosyl-D-mannose linkage. This transfers the third mannose to the GPI precursor.

Identifier: GO:0120564
Synonyms: glycosylphosphatidylinositol-mannosyltransferase III activity; GPI-MT-III activity
Parent terms: is a alpha-1,2-mannosyltransferase activity; is a GPI mannosyltransferase activity
Aspect: molecular function
Evidence codes: IEA electronic annotation

Genes annotated directly (1):
- PIGB (phosphatidylinositol glycan anchor biosynthesis class B): enables, IEA
